ZBTB38 (zinc finger and BTB domain containing 38)
Homo sapiens, ChEA3 tissue library, lymphatic

Content: genes co-expressed with the factor in samples of this tissue

Co-expressed genes (300):
AHNAK, SLC4A7, NR3C2, RANBP2, EPS15, SLK, ICE1, CDK17, USP25, ECPAS, KIF1B, PTCH1, NPHP3, YTHDC2, FHIP2A, TMEM65, ZYG11B, VPS13D, SGK3, PRKAR2A, RAP2B, MACF1, AHCTF1, UBR3, TNKS2,
USP45, MLH3, SACS, MID2, PIK3C2A, HEATR1, WWC2, CLIP4, MYO5A, ROCK2, ARL10, RNF169, PAQR3, RALGAPB, TRIP11, FGD4, ZFYVE9, CEMIP2, KIF3B, ASAP1, BMPR2, PDLIM5, OR1K1, HECTD1, ARFGEF1,
AFAP1, MTX3, NAA30, TMEM181, WNK1, DGKH, GALNT10, PCGF5, GPR155, PTPN14, UTRN, FKBP14, DOCK4, XPO4, CRYBG1, DICER1, STX2, ANKIB1, RIPK1, TNPO1, NECTIN3, DENND2C, FBXL2, DST, AC003080.4,
USP9X, ZNF510, ADNP2, ZBTB20, FBXL3, TOR1AIP2, AASS, USP24, RBM27, MTR, PURB, PSME4, ATM, RASGRF2, SCAF8, TMOD2, THSD4, WAPL, PLEKHA1, RP11-15J10.8, SAMD8, ITCH, TACC1, TMTC3, ARHGAP21,
RNF19A, CALHM5, CCSER2, CDC42BPA, CNOT6L, JMJD1C, JOSD1, MECP2, RP11-568G11.4, UACA, NEK7, NIN, LIMS1, DNAAF9, PARD3B, USP34, PDE8A, IL6ST, JAK1, TJP1, ATF6, ANKRD28, UTP20, UVRAG, ATL3,
ZNF329, PCYOX1, NUFIP2, ZDHHC14, KLHL24, ATG2B, FER, TMEM245, ATXN1, JHY, ARHGEF12, LCA5, TMEM248, DIAPH2, ZNF697, GFRA1, NR1D2, CUL4A, KTN1, RALGAPA1, MDN1, ZNF623, GOLGA4, SLC30A1, ATG14,
FOXO1, EIF2AK4, GRK5, NFIB, MYO1D, MBTPS1, TRPS1, MET, CLASP2, SKIC3, GPR135, FNDC3A, EGLN1, ERC1, DYNC2H1, WHAMMP2, APBA2, SLC26A2, YES1, PCDHGA9, DENND4A, FBXO21, PURA, TBC1D4, ESYT2,
EEA1, RP11-632K20.2, PKN2, PPP1R3D, LGALS14, PCNX2, FAM20B, TTC7B, COL8A1, KRT18P1, BHLHE41, IGLV2-34, NR3C1, CAMSAP2, PIK3R1, RAPGEF2, SLFN11, TRAPPC10, BBX, TP53BP2, SYNE2, VPS13C, BMS1P10, MYOF, PPP2R3A,
BNIP3P26, AC090094.1, CDYL, FITM2, RP11-147L13.7, MCTP1, SKI, RBSN, AKAP12, ARHGEF28, MGA, MTMR10, METRNL, PITPNC1, ZNF354C, PTK2, ITSN2, TRIO, SAMD4A, CAPN7, CYRIA, MATN3, MBNL2, GARRE1, CTB-78O21.1,
C1QL3, EXOC6B, CHN1, ELK4, AKAP11, CCDC6, DAB2, HSPD1P16, MCL1, LIMS3, SPTAN1, QKI, AHNAK2, IGHV3OR16-15, PTPDC1, RP11-693N9.2, FAT4, LRIG1, ALKBH8, BPNT2, KMT5AP1, KLC1, TTC12, SGTB, PRKX,
DTHD1, ABL2, RP11-631M6.3, RB1CC1, RP11-474D14.2, RNF115, DDI2, ADGB, SLC24A1, RNF217, DDHD2, STARD7, SEL1L, NPHP3-ACAD11, ZNF800, DCBLD1, ATP11B, CEP350, RAI14, CREBRF, ZC3H12C, SH3D19, RP11-177A2.5, IQGAP1, ZNF546,
KPNA4, APAF1, USP12, CDKL2, ZNF514, PAFAH1B2, IGKV1-5, IGKV1D-17, PAQR8, BCL9L, ZNF208, SLF2, RBMS2, ICE2, SLC12A2, EHD4, ZCCHC2, POLR3A, FBXO32, HELB, ARPIN, GRAMD1C, ITPR3, UGCG, DNAJC10
